miR-217
Homo sapiens, TargetScan Human 7.2

Method: predicted from conserved seed matches in 3' UTRs; 8mer sites are usually the strongest, then 7mer-m8 and 7mer-A1

Predicted targets whose best site is 7mer-a1 (124):
- ELL (elongation factor for RNA polymerase II)
- SLC23A2 (solute carrier family 23 member 2)
- PLEKHM1 (pleckstrin homology and RUN domain containing M1)
- SNX27 (sorting nexin 27)
- SSH1 (slingshot protein phosphatase 1)
- CALD1 (caldesmon 1)
- EIF1B (eukaryotic translation initiation factor 1B)
- SINHCAF (SIN3-HDAC complex associated factor)
- MED13 (mediator complex subunit 13)
- ZNF423 (zinc finger protein 423)
- PCDH17 (protocadherin 17)
- MTF2 (metal response element binding transcription factor 2)
- ZIC1 (Zic family zinc finger 1)
- MACF1 (microtubule actin crosslinking factor 1)
- C4orf46 (chromosome 4 open reading frame 46)
- STRN (striatin)
- QKI (QKI, KH domain containing RNA binding)
- SNAP25 (synaptosome associated protein 25)
- DKK1 (dickkopf Wnt signaling pathway inhibitor 1)
- ROBO1 (roundabout guidance receptor 1)
- YME1L1 (YME1 like 1 ATPase)
- MIGA2 (mitoguardin 2)
- LYRM9 (LYR motif containing 9)
- MEIS1 (Meis homeobox 1)
- USP38 (ubiquitin specific peptidase 38)
- PAX3 (paired box 3)
- C5orf15 (chromosome 5 open reading frame 15)
- SHISA9 (shisa family member 9)
- DNAJA1 (DnaJ heat shock protein family (Hsp40) member A1)
- ESRRG (estrogen related receptor gamma)
- GALNTL6 (polypeptide N-acetylgalactosaminyltransferase like 6)
- PSIP1 (PC4 and SRSF1 interacting protein 1)
- PPARGC1A (PPARG coactivator 1 alpha)
- PEAK1 (pseudopodium enriched atypical kinase 1)
- PANK3 (pantothenate kinase 3)
- PCARE (photoreceptor cilium actin regulator)
- FOXG1 (forkhead box G1)
- ELAVL2 (ELAV like RNA binding protein 2)
- CSMD2 (CUB and Sushi multiple domains 2)
- BTG1 (BTG anti-proliferation factor 1)
- PICALM (phosphatidylinositol binding clathrin assembly protein)
- RASD1 (ras related dexamethasone induced 1)
- WASF3 (WASP family member 3)
- KPNA4 (karyopherin subunit alpha 4)
- ARID1A (AT-rich interaction domain 1A)
- ENAH (ENAH actin regulator)
- SH3BP4 (SH3 domain binding protein 4)
- EHMT1 (euchromatic histone lysine methyltransferase 1)
- CNOT4 (CCR4-NOT transcription complex subunit 4)
- THRA (thyroid hormone receptor alpha)
- TCF12 (transcription factor 12)
- EIF5B (eukaryotic translation initiation factor 5B)
- FOXP1 (forkhead box P1)
- BCL11B (BCL11 transcription factor B)
- ABCC1 (ATP binding cassette subfamily C member 1 (ABCC1 blood group))
- PRPF38B (pre-mRNA processing factor 38B)
- NDN (necdin, MAGE family member)
- LRRTM3 (leucine rich repeat transmembrane neuronal 3)
- NCAM1 (neural cell adhesion molecule 1)
- KCNB1 (potassium voltage-gated channel subfamily B member 1)
- CAND1 (cullin associated and neddylation dissociated 1)
- ZSWIM6 (zinc finger SWIM-type containing 6)
- FBXO11 (F-box protein 11)
- BCL9L (BCL9 like)
- AP3M1 (adaptor related protein complex 3 subunit mu 1)
- MGAT4A (alpha-1,3-mannosyl-glycoprotein 4-beta-N-acetylglucosaminyltransferase A)
- AGO2 (argonaute RISC catalytic component 2)
- PPM1F (protein phosphatase, Mg2+/Mn2+ dependent 1F)
- ARID2 (AT-rich interaction domain 2)
- GOLGA1 (golgin A1)
- RANBP2 (RAN binding protein 2)
- CREBZF (CREB/ATF bZIP transcription factor)
- AZIN1 (antizyme inhibitor 1)
- CLU (clusterin)
- SOX6 (SRY-box transcription factor 6)
- SCN2A (sodium voltage-gated channel alpha subunit 2)
- PHF1 (PHD finger protein 1)
- USP15 (ubiquitin specific peptidase 15)
- RAB37 (RAB37, member RAS oncogene family)
- AFF3 (ALF transcription elongation factor 3)
- ANKRD50 (ankyrin repeat domain 50)
- AKT3 (AKT serine/threonine kinase 3)
- GMFB (glia maturation factor beta)
- GBX2 (gastrulation brain homeobox 2)
- SEPTIN6 (septin 6)
- SEPTIN11 (septin 11)
- VPS29 (VPS29 retromer complex component)
- CORO1C (coronin 1C)
- NLGN1 (neuroligin 1)
- ELOC (elongin C)
- TARBP2 (TARBP2 subunit of RISC loading complex)
- ZFHX2 (zinc finger homeobox 2)
- ATP9A (ATPase phospholipid transporting 9A)
- PTEN (phosphatase and tensin homolog)
- LMO7 (LIM domain 7)
- G3BP2 (G3BP stress granule assembly factor 2)
- SRSF10 (serine and arginine rich splicing factor 10)
- PPP1CB (protein phosphatase 1 catalytic subunit beta)
- RAD23B (RAD23 nucleotide excision repair protein B)
- FREM2 (FRAS1 related extracellular matrix 2)
- AGFG1 (ArfGAP with FG repeats 1)
- SLC35H1 (solute carrier family 35 member H1)
- AC068987.1
- FAM149B1 (family with sequence similarity 149 member B1)
- SUPT3H (SPT3 homolog, SAGA and STAGA complex component)
- HIF1A (hypoxia inducible factor 1 subunit alpha)
- HSPA9 (heat shock protein family A (Hsp70) member 9)
- GOLIM4 (golgi integral membrane protein 4)
- RAP1B (RAP1B, member of RAS oncogene family)
- ENSG00000270299
- ATAD2B (ATPase family AAA domain containing 2B)
- EIF3J (eukaryotic translation initiation factor 3 subunit J)
- PCDH8 (protocadherin 8)
- SENP6 (SUMO specific peptidase 6)
- USP7 (ubiquitin specific peptidase 7)
- CHSY1 (chondroitin sulfate synthase 1)
- CASTOR2 (cytosolic arginine sensor for mTORC1 subunit 2)
- ZFAND5 (zinc finger AN1-type containing 5)
- ROCK1 (Rho associated coiled-coil containing protein kinase 1)
- EIF4E3 (eukaryotic translation initiation factor 4E family member 3)
- PURB (purine rich element binding protein B)
- YY1 (YY1 transcription factor)
- KMT5B (lysine methyltransferase 5B)
- G6PC1 (glucose-6-phosphatase catalytic subunit 1)

Predicted targets whose best site is 7mer-m8 (206):
RNF150, MSH6, GRIK2, ZNRF2, KRAS, SARAF, REEP5, KMT2D, STRBP, NOVA1, JMJD1C, NME6, RAB4A, KCNH5, IARS1, PSMF1, NEUROD1, ANO3, ADCYAP1, MXI1, TMEM167A, GATAD2B, RAP2C, TGFBR2, TACC1,
RALGPS1, AEBP2, ASAP2, TCF7L2, LONRF3, ATMIN, SLC4A5, NCOA7, RBM39, ABL2, TET2, FAF2, ZBTB21, ONECUT2, WNT3, APOOL, HNRNPA1, MRPS28, GKAP1, ZNF445, HOMER1, ATP5MF-PTCD1, AMD1, LCOR, MAPK1,
EHD4, SLC30A5, DESI2, FAXC, SOX11, ZNF704, SLC19A2, ELMOD1, RBM38, GXYLT1, MTURN, SFPQ, RAB3IP, PLXNA4, NAA30, YWHAG, MTF1, TMSB4X, MTDH, KMT5A, CNNM2, EGR1, AHSA2P, FLJ00104, MPC1,
FXR1, FOXJ3, PGAP4, ANK3, MYEF2, TDG, ATRN, NT5C1B, CERS6, DST, REST, INHBA, KLHL29, HOMER2, RCAN1, MON2, HIVEP3, EPHA7, FTO, DLEU1, RPGRIP1L, TPD52L2, SLC6A1, EEA1, ZNF516,
SENP5, HOXC11, DENR, MID2, CAMK1D, EML6, FOXO4, HNRNPA2B1, XPO4, E2F3, BRD10, KIAA0087, DGKH, ARHGAP32, ASB9, HARS1, PCNX2, MMGT1, RAPGEF6, PDCD6IP, SELENOK, PPM1E, CMC1, AKAIN1, SCUBE3,
MOSPD1, CLIC4, EIF4A2, PDS5B, YWHAH, STT3A, HERPUD1, CABCOCO1, TAF1D, MAF, USP47, CDK5R1, HNRNPUL1, NT5C1B-RDH14, FN1, TNIK, LHX1, CXXC5, NAP1L1, ZNF385D, SLC39A10, POLG, ARK2N, ZFP69B, DYNC1LI2,
NR4A2, ADSS2, DAB1, TLK2, CNTNAP5, CHRDL1, USP37, GAB1, ADGRB3, LIN54, HNRNPA3, ABCC9, CDH1, INSIG2, RIMKLA, REEP1, SLITRK3, G3BP1, PDPN, SIK2, ARHGAP12, YAF2, MFSD6, ZC3H4, FSD1L,
ATP8A1, KCNA3, H2BC7, CELF2, TIAL1, PRR14L, OTUD1, ZNF280C, STOX2, KCTD16, ASF1A, PCDH1, ACVR2A, SUZ12, LUC7L3, PMPCB, ENSG00000273217, PCMT1, KIF2A, CSGALNACT2, LRRC40, PTCD1, INTS2, HMGN3, MYPN,
ATP6V1A, UBE2E3, DCP2, TRMT1L, SATB1, EPHA5

Predicted targets whose best site is 8mer (131):
- FBXO21 (F-box protein 21)
- VSNL1 (visinin like 1)
- WDFY4 (WDFY family member 4)
- KCTD9 (potassium channel tetramerization domain containing 9)
- POGLUT2 (protein O-glucosyltransferase 2)
- APPBP2 (amyloid beta precursor protein binding protein 2)
- PIKFYVE (phosphoinositide kinase, FYVE-type zinc finger containing)
- SH3PXD2A (SH3 and PX domains 2A)
- MOSMO (modulator of smoothened)
- PTP4A1 (protein tyrosine phosphatase 4A1)
- ESCO1 (establishment of sister chromatid cohesion N-acetyltransferase 1)
- GPM6A (glycoprotein M6A)
- ZNF711 (ZFX family zinc finger ZNF711)
- PALM2AKAP2 (PALM2 and AKAP2 fusion)
- FRMD5 (FERM domain containing 5)
- TRERF1 (transcriptional regulating factor 1)
- PNRC2 (proline rich nuclear receptor coactivator 2)
- SEC23IP (SEC23 interacting protein)
- COL21A1 (collagen type XXI alpha 1 chain)
- DLGAP2 (DLG associated protein 2)
- GDI2 (GDP dissociation inhibitor 2)
- CUL5 (cullin 5)
- RTF1 (RTF1 homolog, Paf1/RNA polymerase II complex component)
- ANLN (anillin, actin binding protein)
- RIMS2 (regulating synaptic membrane exocytosis 2)
- PARD3B (par-3 family cell polarity regulator beta)
- MED1 (mediator complex subunit 1)
- POU3F3 (POU class 3 homeobox 3)
- TTC28 (tetratricopeptide repeat domain 28)
- DOCK4 (dedicator of cytokinesis 4)
- CHST11 (carbohydrate sulfotransferase 11)
- DNAJC5 (DnaJ heat shock protein family (Hsp40) member C5)
- CCNYL1 (cyclin Y like 1)
- ST8SIA3 (ST8 alpha-N-acetyl-neuraminide alpha-2,8-sialyltransferase 3)
- VAT1L (vesicle amine transport 1 like)
- ATG7 (autophagy related 7)
- TMTC4 (transmembrane O-mannosyltransferase targeting cadherins 4)
- RUNX2 (RUNX family transcription factor 2)
- FOXO3 (forkhead box O3)
- FGFR2 (fibroblast growth factor receptor 2)
- WWC3 (WWC family member 3)
- ASXL3 (ASXL transcriptional regulator 3)
- ZNF207 (zinc finger protein 207)
- CDYL2 (chromodomain Y like 2)
- CILK1 (ciliogenesis associated kinase 1)
- DUSP3 (dual specificity phosphatase 3)
- COX18 (cytochrome c oxidase assembly factor COX18)
- BEND6 (BEN domain containing 6)
- PPP4R2 (protein phosphatase 4 regulatory subunit 2)
- PPM1D (protein phosphatase, Mg2+/Mn2+ dependent 1D)
- NF1 (neurofibromin 1)
- ATP1B1 (ATPase Na+/K+ transporting subunit beta 1)
- CLOCK (clock circadian regulator)
- C5orf24 (chromosome 5 open reading frame 24)
- DACH2 (dachshund family transcription factor 2)
- RABL3 (RAB, member of RAS oncogene family like 3)
- FEM1C (fem-1 homolog C)
- EPC1 (enhancer of polycomb 1)
- EDIL3 (EGF like and discoidin domains 3)
- ZC3H12B (zinc finger CCCH-type containing 12B)
- MIER3 (MIER family member 3)
- PLPPR4 (phospholipid phosphatase related 4)
- AAK1 (AP2 associated kinase 1)
- TMEM135 (transmembrane protein 135)
- RBFOX1 (RNA binding fox-1 homolog 1)
- NUP58 (nucleoporin 58)
- YTHDC1 (YTH N6-methyladenosine RNA binding protein C1)
- STX1A (syntaxin 1A)
- CHN2 (chimerin 2)
- AKAP2
- NUFIP2 (nuclear FMR1 interacting protein 2)
- ZBTB20 (zinc finger and BTB domain containing 20)
- WAPL (WAPL cohesin release factor)
- ZNF302 (zinc finger protein 302)
- ATCAY (ATCAY kinesin light chain interacting caytaxin)
- SEMA3A (semaphorin 3A)
- USP27X (ubiquitin specific peptidase 27 X-linked)
- CTDSPL2 (CTD small phosphatase like 2)
- SOS1 (SOS Ras/Rac guanine nucleotide exchange factor 1)
- FBN2 (fibrillin 2)
- METTL8 (methyltransferase 8, tRNA N3-cytidine)
- TMEM178A (transmembrane protein 178A)
- CUL4B (cullin 4B)
- SIRT1 (sirtuin 1)
- SELENOI (selenoprotein I)
- RUNX1 (RUNX family transcription factor 1)
- SENP7 (SUMO specific peptidase 7)
- CADPS2 (calcium dependent secretion activator 2)
- TBC1D15 (TBC1 domain family member 15)
- PROX1 (prospero homeobox 1)
- KLF12 (KLF transcription factor 12)
- RLIM (ring finger protein, LIM domain interacting)
- STAU2 (staufen double-stranded RNA binding protein 2)
- TACC2 (transforming acidic coiled-coil containing protein 2)
- FNDC3B (fibronectin type III domain containing 3B)
- FIGN (fidgetin, microtubule severing factor)
- SLC4A4 (solute carrier family 4 member 4)
- ZBTB16 (zinc finger and BTB domain containing 16)
- CACHD1 (cache domain containing 1)
- DMRT2 (doublesex and mab-3 related transcription factor 2)
- OTUD7B (OTU deubiquitinase 7B)
- SHMT1 (serine hydroxymethyltransferase 1)
- TBX20 (T-box transcription factor 20)
- TM9SF3 (transmembrane 9 superfamily member 3)
- NIPBL (NIPBL cohesin loading factor)
- SEL1L (SEL1L adaptor subunit of SYVN1 ubiquitin ligase)
- GMPS (guanosine monophosphate synthase)
- MRE11 (MRE11 double strand break repair nuclease)
- ZDHHC3 (zDHHC palmitoyltransferase 3)
- SPOPL (speckle type BTB/POZ protein like)
- ZNF45 (zinc finger protein 45)
- NPAS3 (neuronal PAS domain protein 3)
- IKZF3 (IKAROS family zinc finger 3)
- UBL3 (ubiquitin like 3)
- SLC38A2 (solute carrier family 38 member 2)
- DYRK1A (dual specificity tyrosine phosphorylation regulated kinase 1A)
- HIPK3 (homeodomain interacting protein kinase 3)
- YWHAB (tyrosine 3-monooxygenase/tryptophan 5-monooxygenase activation protein beta)
- AMOT (angiomotin)
- ACER3 (alkaline ceramidase 3)
- HNF1B (HNF1 homeobox B)
- RILPL1 (Rab interacting lysosomal protein like 1)
- COL8A1 (collagen type VIII alpha 1 chain)
- DACH1 (dachshund family transcription factor 1)
- BRMS1L (BRMS1 like transcriptional repressor)
- CDS2 (CDP-diacylglycerol synthase 2)
- URB2 (URB2 ribosome biogenesis homolog)
- SDC2 (syndecan 2)
- RBM20 (RNA binding motif protein 20)
- TMEM68 (transmembrane protein 68)
- UBXN2B (UBX domain protein 2B)
